Organism: Homo sapiens
Source: Enrichr library GeDiPNet 2023
Set type: genes associated with a disease
Resource: http://gedipnet.bicnirrh.res.in/

Genes (9):
BAK1 ITPR3 CLPTM1L KITLG GGNBP1 ATF7IP SPRY4-AS1 DMRT1 LINC00336

Set: Malignant Testicular Germ Cell Tumor
